Set: TG(16:1(9Z)/22:5(7Z,10Z,13Z,16Z,19Z)/18:3(9Z,12Z,15Z))
Species: Homo sapiens
Database: Harmonizome dataset HMDB Metabolites of Enzymes
Link: http://www.hmdb.ca/metabolites/HMDB49022
Set type: metabolite
Association: protein-metabolite associations by manual literature curation
Measurement: association by literature curation

Genes (34):
- APOA1 (apolipoprotein A1)
- APOA4 (apolipoprotein A4)
- APOA5 (apolipoprotein A5)
- APOB (apolipoprotein B)
- APOC3 (apolipoprotein C3)
- APOE (apolipoprotein E)
- CD36 (CD36 molecule (CD36 blood group))
- CEL (carboxyl ester lipase)
- CES1 (carboxylesterase 1)
- CETP (cholesteryl ester transfer protein)
- CPT1A (carnitine palmitoyltransferase 1A)
- CPT1B (carnitine palmitoyltransferase 1B)
- CPT2 (carnitine palmitoyltransferase 2)
- DGAT1 (diacylglycerol O-acyltransferase 1)
- DGAT2 (diacylglycerol O-acyltransferase 2)
- LIPA (lipase A, lysosomal acid type)
- LIPC (lipase C, hepatic type)
- LIPE (lipase E, hormone sensitive type)
- LIPF (lipase F, gastric type)
- LIPG (lipase G, endothelial type)
- LPL (lipoprotein lipase)
- MGLL (monoglyceride lipase)
- MOGAT1 (monoacylglycerol O-acyltransferase 1)
- MOGAT2 (monoacylglycerol O-acyltransferase 2)
- MOGAT3 (monoacylglycerol O-acyltransferase 3)
- MTTP (microsomal triglyceride transfer protein)
- P4HB (prolyl 4-hydroxylase subunit beta)
- PLB1 (phospholipase B1)
- PNLIP (pancreatic lipase)
- PNLIPRP1 (pancreatic lipase related protein 1)
- PNLIPRP2 (pancreatic lipase related protein 2 (gene/pseudogene))
- PNPLA3 (patatin like domain 3, 1-acylglycerol-3-phosphate O-acyltransferase)
- PNPLA4 (patatin like domain 4, phospholipase and triacylglycerol lipase)
- SLC27A1 (solute carrier family 27 member 1)
